Organism: Mus musculus
Source: Mouse Genome Informatics, Mammalian Phenotype annotations of single-gene genotypes

Genes whose perturbation gives this phenotype (18):
- Bmp8b (bone morphogenetic protein 8b): Bmp8b<tm1Blh>/Bmp8b<tm1Blh> PMID:8682296
- Clcn2 (chloride channel, voltage-sensitive 2): Clcn2<tm1Tjj>/Clcn2<tm1Tjj> PMID:31727896
- Dhcr24 (24-dehydrocholesterol reductase): Dhcr24<tm1Lex>/Dhcr24<tm1Lex> PMID:14684813
- Gt(ROSA)26Sor (gene trap ROSA 26, Philippe Soriano): Gt(ROSA)26Sor<tm1.1(Loxl2)Acan>/Gt(ROSA)26Sor<tm1.1(Loxl2)Acan> PMID:25759215
- Hip1 (huntingtin interacting protein 1): Hip1<tm3Tsr>/Hip1<tm3Tsr> PMID:14998932
- Hsd17b14 (hydroxysteroid (17-beta) dehydrogenase 14): Hsd17b14<tm1Lex>/Hsd17b14<tm1Lex>
- Ip6k1 (inositol hexaphosphate kinase 1): Ip6k1<Gt(OST137568)Lex>/Ip6k1<Gt(OST137568)Lex>
- Nsun2 (NOL1/NOP2/Sun domain family member 2): Nsun2<tm1a(EUCOMM)Wtsi>/Nsun2<tm1a(EUCOMM)Wtsi> PMID:24652767
- Sms (spermine synthase): Sms<tm1a(EUCOMM)Wtsi>/Y PMID:24652767
- Smyd4 (SET and MYND domain containing 4): Smyd4<tm1a(EUCOMM)Wtsi>/Smyd4<tm1a(EUCOMM)Wtsi> PMID:24652767
- Socs7 (suppressor of cytokine signaling 7): Socs7<tm1a(EUCOMM)Wtsi>/Socs7<tm1a(EUCOMM)Wtsi> PMID:24652767
- Spocd1 (SPOC domain containing 1): Spocd1<em1Doca>/Spocd1<em1Doca> PMID:32674113
- Trim37 (tripartite motif-containing 37): Trim37<Gt(RRO307)Byg>/Trim37<Gt(RRO307)Byg> PMID:27044324
- Tusc2 (tumor suppressor 2, mitochondrial calcium regulator): Tusc2<tm1Avi>/Tusc2<tm1Avi> PMID:28351997
- Ubb (ubiquitin B): Ubb<tm1Rrk>/Ubb<tm1Rrk> PMID:18070917
- Ubr2 (ubiquitin protein ligase E3 component n-recognin 2): Ubr2<tm1Ytkw>/Ubr2<tm1Ytkw> PMID:14585983
- Upk1a (uroplakin 1A): Upk1a<em2Mgef>/Upk1a<em2Mgef> PMID:36042152
- Usp42 (ubiquitin specific peptidase 42): Usp42<tm2a(EUCOMM)Wtsi>/Usp42<tm2a(EUCOMM)Wtsi> PMID:24652767

Phenotype: testis degeneration
a retrogressive impairment of function or destruction of either or both of the male reproductive glands
Identifier: MP:0013600
Synonyms: testicular degeneration
Parent terms: is a abnormal testis morphology
